Organism: Schizosaccharomyces pombe
Source: PomBase single-locus phenotype annotations

Genes whose perturbation gives this phenotype (2):
- rnc1 (RNA-binding protein Rnc1): rnc1(S/T6A) (amino_acid_mutation, Not assayed or wild type, Western blot assay) PMID:31911490
- ssp1 (calcium/calmodulin-dependent (CaMKK) protein kinase Ssp1): ssp1delta (deletion, Western blot assay) PMID:28600551

Phenotype: abolished protein phosphorylation during glucose starvation
A cellular process phenotype in which the phosphorylation of one or more specific proteins, or of specific protein sites, does not occur when the cell is subject to glucose starvation.
Identifier: FYPO:0006708
Synonyms: abolished protein phosphorylation during cellular response to glucose starvation; abolished protein phosphorylation during glucose deprivation; protein phosphorylation abolished during glucose starvation
Parent terms: is a abolished protein phosphorylation
